Set: Spleen-innate Lymphoid Cell
Species: Homo sapiens
Database: Enrichr library Tabula Sapiens
Set type: marker genes of a cell type
Resource: https://tabula-sapiens-portal.ds.czbiohub.org/

Genes (100):
RPS5, RPL13A, H3-3B, JUND, MT-CO3, RPL23A, PTMA, ZFP36L2, RPS18, RPS7, CITED2, RPS29, MT-ND3, TSC22D3, RPS24, RPS27, RPLP2, RPS19, RPL37A, TMSB4X, RPL39, RPL35A, RPS4X, SRGN, IL7R,
RPL15, RPL36, RPL6, RPS11, RPL5, RPS2, RPS14, MT-ATP6, RPS8, RPS23, TNFAIP3, EIF1, RPL8, RACK1, MT-CO1, RPL18, RPS15, RPL29, RPL41, RPS3A, RPL26, RPL10A, JUN, FTH1, RPL30,
RPL27A, NACA, BTG1, RPS3, RPL32, RPL28, DUSP2, RPL38, RPS15A, TXNIP, MT-CO2, TMSB10, TPT1, EEF1A1, RPS25, RPL14, CD69, RPS21, RPL3, RPL7A, RPL34, RPL19, RPL37, MT-ND1, AREG,
MT-CYB, MT-ND2, RPS13, RPS9, FTL, FAU, RPL9, B2M, RPSA, ZFP36, RPS16, CXCR4, NFKBIA, RPS6, FOS, RPL21, MT-ND4, RPL11, RPL12, RPL35, RPS27A, RPLP0, RPLP1, RPL18A, RPS28
